Organism: Mus musculus
Source: Alliance of Genome Resources curated wild-type expression
Aspect: anatomical structure
Further genes annotated only to more specific terms: 7397

Genes expressed here (36):
- Pikfyve (phosphoinositide kinase, FYVE type zinc finger containing): (TS28, RNA in situ) PMID:15018809; (TS27, RNA in situ) PMID:15018809
- Mir124a-2 (microRNA 124a-2): (TS28, RNA in situ) PMID:19883498
- Mir124a-3 (microRNA 124a-3): (TS28, RNA in situ) PMID:19883498
- Nmb (neuromedin B): (TS28, RNA in situ) PMID:33055197
- Cygb (cytoglobin): (TS28, RNA in situ) PMID:16899760
- Pip5k1a (phosphatidylinositol-4-phosphate 5-kinase, type 1 alpha): (TS28, RNA in situ) PMID:15018809; (TS27, RNA in situ) PMID:15018809
- Slc17a6 (solute carrier family 17 (sodium-dependent inorganic phosphate cotransporter), member 6): (TS28, RNA in situ) PMID:33055197
- Gad2 (glutamic acid decarboxylase 2): (TS28, RNA in situ) PMID:33055197
- Trappc9 (trafficking protein particle complex 9): (TS28, RNA in situ) PMID:20004763
- Asic1 (acid-sensing ion channel 1): (TS28, RNA in situ) PMID:9037075
- Pip5k1b (phosphatidylinositol-4-phosphate 5-kinase, type 1 beta): (TS28, RNA in situ) PMID:15018809; (TS27, RNA in situ) PMID:15018809
- Mir124a-1 (microRNA 124a-1): (TS28, RNA in situ) PMID:19883498
- Scg5 (secretogranin V): (TS28, RNA in situ) PMID:7824189
- Prkn (parkin RBR E3 ubiquitin protein ligase): (TS26, RNA in situ) PMID:15063093; (TS28, immunohistochemistry) PMID:15063093; 6 more
- Cspg4 (chondroitin sulfate proteoglycan 4): (TS28, immunohistochemistry) PMID:10366628
- Pitpnm2 (phosphatidylinositol transfer protein, membrane-associated 2): (TS28, RNA in situ) PMID:12562526; (TS23, RNA in situ) PMID:12562526; 1 more
- Rln3 (relaxin 3): (TS28, RNA in situ) PMID:33055197; (TS28, knock-in reporter) PMID:33055197
- Ap3b2 (adaptor-related protein complex 3, beta 2 subunit): (TS28, RNA in situ) PMID:7671305
- Clstn1 (calsyntenin 1): (TS28, RNA in situ) PMID:11161476
- Pip5k1c (phosphatidylinositol-4-phosphate 5-kinase, type 1 gamma): (TS28, RNA in situ) PMID:15018809; (TS27, RNA in situ) PMID:15018809
- Pitpnm1 (phosphatidylinositol transfer protein, membrane-associated 1): (TS23, RNA in situ) PMID:12562526; (TS28, RNA in situ) PMID:12562526; 1 more
- Coro1c (coronin, actin binding protein 1C): (TS28, immunohistochemistry) PMID:15813925
- Pip4k2c (phosphatidylinositol-5-phosphate 4-kinase, type II, gamma): (TS27, RNA in situ) PMID:15018809; (TS28, RNA in situ) PMID:15018809
- Pitpnc1 (phosphatidylinositol transfer protein, cytoplasmic 1): (TS27, RNA in situ) PMID:12562526; (TS28, RNA in situ) PMID:12562526
- Slc6a11 (solute carrier family 6 (neurotransmitter transporter, GABA), member 11): (TS28, RNA in situ) PMID:15226823
- Adcy3 (adenylate cyclase 3): (TS28, immunohistochemistry) PMID:28122017
- Slc32a1 (solute carrier family 32 (GABA vesicular transporter), member 1): (TS28, RNA in situ) PMID:33055197
- Sh3gl1 (SH3-domain GRB2-like 1): (TS28, RNA in situ) PMID:10816441
- Plk1 (polo like kinase 1): (TS28, RNA in situ) PMID:15226823
- Asic2 (acid-sensing ion channel 2): (TS28, RNA in situ) PMID:9037075
- Gpr151 (G protein-coupled receptor 151): (TS28, RNA in situ) PMID:15111018
- Pip4k2b (phosphatidylinositol-5-phosphate 4-kinase, type II, beta): (TS27, RNA in situ) PMID:15018809; (TS28, RNA in situ) PMID:15018809
- Rbfox3 (RNA binding protein, fox-1 homolog (C. elegans) 3): (TS28, immunohistochemistry) PMID:22860215
- Pnck (pregnancy upregulated non-ubiquitously expressed CaM kinase): (TS27, RNA in situ) PMID:17056143; (TS26, RNA in situ) PMID:17056143; 3 more
- Iqgap2 (IQ motif containing GTPase activating protein 2): (TS23, RNA in situ) PMID:15457341
- Gpr50 (G-protein-coupled receptor 50): (TS28, immunohistochemistry) PMID:22860215

Structure: brain gray matter
Identifier: EMAPA:35184
Synonyms: brain grey matter
Parent terms: is a gray matter; part of brain
Child terms with annotated genes: brain nucleus (778); cerebellum gray matter (922); cerebral hemisphere gray matter (7302)
